# language disorder

Organism: Homo sapiens
Source: Harmonizome dataset GWASdb SNP-Disease Associations
Set type: disease
Association: gene-disease associations by manual GWAS curation
Measurement: genetic association by data aggregation from genome-wide association and other genetic association studies

A communication disorder that involves the processing of linguistic information. (Human Disease Ontology, DOID_93)

Genes (68):
- NDST4 (N-deacetylase and N-sulfotransferase 4)
- COL4A2 (collagen type IV alpha 2 chain)
- DAZAP1 (DAZ associated protein 1)
- ZFYVE28 (zinc finger FYVE-type containing 28)
- CUBN (cubilin)
- SLC9C2 (solute carrier family 9 member C2 (putative))
- PRKCH (protein kinase C eta)
- CDK1 (cyclin dependent kinase 1)
- NOS1AP (nitric oxide synthase 1 adaptor protein)
- OPA3 (outer mitochondrial membrane lipid metabolism regulator OPA3)
- NALF1 (NALCN channel auxiliary factor 1)
- ALOX5AP (arachidonate 5-lipoxygenase activating protein)
- UBL3 (ubiquitin like 3)
- NLRP3 (NLR family pyrin domain containing 3)
- ATXN10 (ataxin 10)
- OBP2A (odorant binding protein 2A)
- SLC39A8 (solute carrier family 39 member 8)
- WASHC5 (WASH complex subunit 5)
- OXR1 (oxidation resistance 1)
- ELP4 (elongator acetyltransferase complex subunit 4)
- HYCC1 (hyccin PI4KA lipid kinase complex subunit 1)
- RCAN3 (regulator of calcineurin 3)
- ENOX1 (ecto-NOX disulfide-thiol exchanger 1)
- PIAS4 (protein inhibitor of activated STAT 4)
- CAMTA1 (calmodulin binding transcription activator 1)
- PTPRM (protein tyrosine phosphatase receptor type M)
- CRBN (cereblon)
- SPATA13 (spermatogenesis associated 13)
- COX7B2 (cytochrome c oxidase subunit 7B2)
- HHLA2 (HHLA2 member of B7 family)
- NUAK1 (NUAK family kinase 1)
- LRBA (LPS responsive beige-like anchor protein)
- PLEKHA1 (pleckstrin homology domain containing A1)
- RNF13 (ring finger protein 13)
- CLSTN2 (calsyntenin 2)
- DPYSL3 (dihydropyrimidinase like 3)
- TAFA1 (TAFA chemokine like family member 1)
- ABCA13 (ATP binding cassette subfamily A member 13)
- CDH8 (cadherin 8)
- LRPPRC (leucine rich pentatricopeptide repeat containing)
- RAMP3 (receptor activity modifying protein 3)
- ADAMTS8 (ADAM metallopeptidase with thrombospondin type 1 motif 8)
- OTOF (otoferlin)
- CIMIP2C (ciliary microtubule inner protein 2C)
- CLPTM1 (CLPTM1 regulator of GABA type A receptor forward trafficking)
- CNTNAP2 (contactin associated protein 2)
- SGCZ (sarcoglycan zeta)
- PSPH (phosphoserine phosphatase)
- CERS6 (ceramide synthase 6)
- WWOX (WW domain containing oxidoreductase)
- CACNA1D (calcium voltage-gated channel subunit alpha1 D)
- CSE1L (chromosome segregation 1 like)
- DCDC2 (doublecortin domain containing 2)
- MGMT (O-6-methylguanine-DNA methyltransferase)
- DRC8 (dynein regulatory complex subunit 8)
- PTPN22 (protein tyrosine phosphatase non-receptor type 22)
- RYR3 (ryanodine receptor 3)
- SEMA6D (semaphorin 6D)
- MICAL2 (microtubule associated monooxygenase, calponin and LIM domain containing 2)
- ANXA10 (annexin A10)
- PKHD1 (PKHD1 ciliary IPT domain containing fibrocystin/polyductin)
- IMMP2L (inner mitochondrial membrane peptidase subunit 2)
- ZFP28 (ZFP28 zinc finger protein)
- SLC30A8 (solute carrier family 30 member 8)
- DPYD (dihydropyrimidine dehydrogenase)
- RNF182 (ring finger protein 182)
- LDLRAD4 (low density lipoprotein receptor class A domain containing 4)
- DGKH (diacylglycerol kinase eta)

Link: http://jjwanglab.org/gwasdb/gwasdb2/gwasdb2/go_trait/DOID:93
